Transcription factor: ZSCAN5A (zinc finger and SCAN domain containing 5A)
Species: Homo sapiens
Database: ChEA3, GTEx co-expression library
Content: the 300 genes whose expression follows the factor's most closely across GTEx samples

Co-expressed genes (300):
SPATA24, SPATA19, SPACA4, LYZL4, FBXO24, FNDC11, MISFA, TEX55, PDCL2, CALR3, LINC01095, SPACA1, GAPDHS, LEMD1, TMCO2, LINC01471, SPATA3-AS1, NT5C1B, CCDC196, PRSS54, FANCD2OS, SUN5, SPMAP2, PPM1G, ODF2,
DDX20, CFAP97D1, GARIN1B, MLF1, TBC1D21, ZFAND4, EFCAB6, CCDC116, UBL4B, DAB1-AS1, ADAM29, DDI1, PROCA1, FAM186B, CCER1, CSMD2-AS1, DEUP1, LINC00658, KIF2C, CCDC87, LYZL2, PHF7, CABYR, CHCT1, ACTL7B,
LRRC74A, ACTL7A, GARIN3, TUBG1, ERICH2, GTSF1, KLHL10, SMKR1, GARIN5A, C11orf65, SPEM1, SPACA7, NUTM1, CFAP184, BPIFA3, LINC00927, SUN3, ABHD1, TMEM210, OR2H1, DNAJC5B, ACRV1, SOX30, FAM217A, ZC3H11D,
ZBTB20-AS1, RNF32, MARCHF10, TEX35, TBATA, SPATA31F1, SAXO1, KDM4D, TEKT3, SCP2D1, ACTRT3, CCIN, BTG4, LARGE-AS1, CCDC27, C20orf141, SRRM5, IZUMO2, FAM221B, SPATA31G1, KIF2B, RNF151, CCDC185, TCP11, CDIPTOSP,
SPATA42, IQCF1, C12orf42, DRICH1, CIMIP2A, CCDC54, HMGB4, ODF1, OAZ3, TMEM270, RUVBL2, RNF148, ROPN1B, CDKN3, GSG1, CBY2, BOD1L2, H1-7, AKAP3, ROPN1, SMG7-AS1, SPATA31J1, LINC00347, TMCO5A, TEKT5,
CASC16, FTMT, IRGC, ISG20L2, SPA17, MAEL, GTSF1L, TMEM239, RGSL1, LYZL1, C9orf43, C10orf62, TULP2, SPACA3, GK2, DCAF1, TSACC, GARIN5B, IQCF2, ADIG, YBX2, ZNRF4, RFPL3S, IQCF3, LINC01304,
CIMIP4, DNAJB8, SPATA32, LIAT1, FNDC8, CATSPERT, CPA5, CCDC182, RPL10L, CCDC89, MACROD2-AS1, ACSBG2, C10orf120, RNASE11, GARIN2, TNP1, TSPAN16, KIF9, FSCN3, CLPB, LRRC18, PABPC3, TEX46, SORCS3-AS1, LINC00635,
TPPP2, CST13P, LINC01350, TTLL10, LINC02901, SPEM2, TXNDC2, C1orf56, CCDC63, LCA5L, PCAT6, UBQLN3, PRM1, PIH1D2, SPATA4, TEX38, LINC00616, HSF2BP, ASB17, NSUN4, C16orf90, MEIOC, CYLC2, PFN4, PIPSL,
CCT8L2, ZBTB20, GALNTL5, RNF133, SSMEM1, EQTN, MEX3C, PLCZ1, ADAD1, TBC1D28, REC114, PGK2, LINC00710, ERICH6, DSCR9, ZC2HC1C, HDGFL1, SPATA33, C16orf96, DRC10, SPATA31D1, IGSF11-AS1, PHACTR2-AS1, SYCE3, PRKACG,
ACTRT2, SPZ1, CATSPERZ, FAM187B, C16orf95, ACTL9, MS4A6E, TTC23L, LINC03156, PLCE1-AS2, PRSS55, DRG1, SPATA3, TSGA13, PRSS37, GGN, ACRBP, SPPL2C, TPD52L3, SPATA16, ATP1A4, TTC29, DSCR8, CUL3, CEP295NL,
TSSK4, C8orf74, INCA1, ZNF479, UBE2U, TEX56P, LINC01191, FAM47B, LINC00906, PAPOLB, CMTM2, TTLL13, WBP2NL, SLFNL1, ROPN1L, TSKS, ACR, RBMXL2, LINC00301, FBXO39, SMCP, STPG3, SPATA17, PMFBP1, DYNLRB2,
C16orf82, CRISP2, LRRC27, LEF1-AS1, SPATA46, MARCHF11, CCDC158, CT62, RGS22, NRAV, CATSPER3, C3orf22, PPP1R2B, CAPZA3, MIR663AHG, SPATS1, DRC5, BRAP, PACRG-AS2, IL13, LINC02369, PWRN2, TCP10L, CNBD2, LINC00919
